positive regulation of branching morphogenesis of a nerve
Homo sapiens, Gene Ontology annotations

Any process that activates or increases the frequency, rate or extent of branching morphogenesis of a nerve.

Identifier: GO:1905492
Synonyms: up regulation of branching morphogenesis of a nerve; up-regulation of branching morphogenesis of a nerve; upregulation of branching morphogenesis of a nerve
Parent terms: is a positive regulation of developmental process; is a positive regulation of multicellular organismal process; is a regulation of branching morphogenesis of a nerve
Regulates: positively regulates branching morphogenesis of a nerve
Aspect: biological process
Evidence codes: IEA electronic annotation; ISS sequence or structural similarity

Genes annotated directly (1):
- MAP3K13 (mitogen-activated protein kinase kinase kinase 13): involved in, ISS; IEA
